Organism: Caenorhabditis elegans
Source: WormEnrichr library Coexpression Predicted GO Molecular Function 2018
Set type: genes predicted for the term from their co-expression with genes already linked to it

Genes (125):
- zipt-7.1 (Zinc transporter zipt-7.1)
- rnp-8 (RRM domain-containing protein)
- rrf-3 (RNA-directed RNA polymerase)
- atl-1 (Serine/threonine-protein kinase ATR;non-specific serine/threonine protein kinase)
- mut-7 (Exonuclease mut-7)
- glh-3 (ATP-dependent RNA helicase glh-3)
- sart-3 (Spliceosome associated factor 3, U4/U6 recycling protein)
- ani-2 (Anillin-like protein 2)
- him-3 (HORMA domain-containing protein)
- par-4 (Serine/threonine-protein kinase par-4)
- smgl-2 (ATP-dependent RNA helicase DHX34)
- ZK973.1 (S1 motif domain-containing protein)
- uba-2 (SUMO-activating enzyme subunit uba-2)
- prg-1 (Piwi-like protein 1)
- chs-1 (Chitin synthase chs-1)
- aka-1 (FYVE-type domain-containing protein)
- nmy-2 (Myosin-11)
- eri-1 (3'-5' exonuclease eri-1)
- drp-1 (Dynamin-1-like protein drp-1)
- orc-1 (Origin recognition complex subunit 1)
- parp-1 (Poly)
- met-2 (Histone-lysine N-methyltransferase met-2)
- npp-14 (Nuclear pore complex protein 14)
- clk-2 (Telomere length regulation protein clk-2)
- dhc-1 (Dynein heavy chain, cytoplasmic)
- hira-1 (Protein HIRA;Protein HIRA-like C-terminal domain-containing protein)
- puf-8 (PUM-HD domain-containing protein)
- plk-1 (Serine/threonine-protein kinase plk-1)
- gly-14 (Alpha-1,3-mannosyl-glycoprotein 2-beta-N-acetylglucosaminyltransferase)
- F52C6.3 (Ubiquitin-like domain-containing protein)
- elpc-1 (Elongator complex protein 1)
- scc-3 (Cohesin subunit scc-3)
- klp-19 (Kinesin-like protein klp-19)
- C17G10.1 (uS12 prolyl 3-hydroxylase)
- mcm-10 (Protein MCM10 homolog)
- msh-5 (MutS protein homolog 5)
- wrn-1 (ATP-dependent helicase wrn-1)
- xpc-1 (XPC (Xeroderma Pigmentosum group C) DNA repair gene homolog)
- apc-17 (Anaphase-promoting complex subunit 1)
- dog-1 (Helicase ATP-binding domain-containing protein)
- cpb-3 (Cytoplasmic polyadenylation element-binding protein 3)
- ced-3 (Cell death protein 3 subunit p17)
- mrp-7 (Multidrug resistance protein mrp-7)
- snpc-1.2 (SNAPc (Small Nuclear RNA Activating Complex) homolog)
- msh-2 (DNA mismatch repair proteins mutS family domain-containing protein)
- npp-10 (Nuclear pore complex protein Nup98)
- gla-3 (C3H1-type domain-containing protein)
- C27D9.1 (F-box domain-containing protein)
- ari-1.4 (Ariadne domain-containing protein;RBR-type E3 ubiquitin transferase)
- apc-1 (Anaphase-promoting complex subunit 1)
- npp-9 (Nuclear Pore complex Protein)
- pole-1 (DNA polymerase epsilon catalytic subunit)
- psme-4 (Proteasome activator complex subunit 4)
- ythc-2 (putative ATP-dependent RNA helicase spindle-E)
- hop-1 (Presenilin hop-1)
- ani-1 (Anillin-like protein 1)
- imb-3 (Importin N-terminal domain-containing protein)
- him-6 (RecQ-like DNA helicase blm-1)
- msh-6 (DNA mismatch repair protein)
- sdha-2 (Succinate dehydrogenase)
- polh-1 (DNA polymerase eta)
- ego-1 (RNA-directed RNA polymerase)
- drh-3 (Helicase ATP-binding domain-containing protein)
- cye-1 (G1/S-specific cyclin-E)
- ima-2 (Importin subunit alpha-2)
- cec-10 (Chromo domain-containing protein)
- pold-1 (DNA polymerase delta catalytic subunit)
- sep-1 (Separin homolog sep-1)
- rtel-1 (Regulator of telomere elongation helicase 1 homolog)
- kca-1 (Kinesin Cargo Adaptor)
- tbcd-1 (Tubulin-specific chaperone D)
- rga-3 (Rho-GAP domain-containing protein)
- cep-1 (Transcription factor cep-1)
- rpn-2 (26S proteasome non-ATPase regulatory subunit 1)
- rad-50 (DNA repair protein rad-50;Zinc-hook domain-containing protein)
- rad-51 (DNA repair protein RAD51 homolog)
- egg-4 (Inactive protein-tyrosine phosphatase egg-4)
- wee-1.3 (Membrane-associated tyrosine- and threonine-specific cdc2-inhibitory kinase wee-1.3)
- icp-1 (Inner centromere protein ARK-binding domain-containing protein)
- pig-1 (Maternal embryonic leucine zipper kinase)
- nfx-1 (Transcriptional repressor NF-X1 homolog)
- ufd-3 (PUL domain-containing protein;Ubiquitin fusion degradation protein 3 homolog)
- lex-1 (Tat-binding homolog 7)
- sinh-1 (Stress-activated map kinase-interacting protein 1 homolog)
- glp-1 (glp-1/Notch intracellular domain)
- cas-2 (C-CAP/cofactor C-like domain-containing protein)
- chl-1 (ATP-dependent DNA helicase chl-1)
- him-1 (Structural maintenance of chromosomes protein 1)
- exo-3 (DNA-(apurinic or apyrimidinic site) endonuclease;exodeoxyribonuclease III)
- rde-4 (DRBM domain-containing protein)
- inx-22 (Innexin)
- drsh-1 (Ribonuclease 3)
- dna-2 (DNA replication ATP-dependent helicase/nuclease DNA2)
- such-1 (Suppressor of spindle checkpoint defect 1)
- rcor-1 (REST corepressor rcor-1)
- tdpt-1 (5'-tyrosyl-DNA phosphodiesterase)
- wago-1 (Argonaute protein wago-1)
- athp-2 (Bromodomain adjacent to zinc finger domain protein 1A)
- sin-3 (Paired amphipathic helix protein sin-3)
- K12D12.5 (RNase H domain-containing protein)
- thoc-2 (THO complex subunit 2)
- gld-3 (Defective in germ line development protein 3)
- tbc-2 (PH domain-containing protein)
- scc-1 (Sister chromatid cohesion protein 1)
- klp-18 (Kinesin motor domain-containing protein)
- tim-1 (Protein timeless homolog)
- Y57A10A.31 (RING-type domain-containing protein)
- F55A11.4 (EF-hand domain-containing protein)
- egg-5 (Inactive protein-tyrosine phosphatase egg-5)
- rme-2 (EGF-like domain-containing protein)
- ipla-3 (Phospholipase A(2);phospholipase A2)
- fcd-2 (FANCD2)
- ima-1 (Importin subunit alpha-1)
- parg-1 (Poly(ADP-ribose) glycohydrolase 1;poly(ADP-ribose) glycohydrolase)
- gcn-2 (Eukaryotic translation initiation factor 2-alpha kinase gcn-2)
- cku-70 (Ku domain-containing protein)
- F56D2.2 (RBR-type E3 ubiquitin transferase)
- mes-4 (Histone-lysine N-methyltransferase mes-4)
- cdc-25.1 (M-phase inducer phosphatase cdc-25.1)
- glh-2 (ATP-dependent RNA helicase glh-2)
- xpb-1 (General transcription and DNA repair factor IIH helicase/translocase subunit XPB)
- mre-11 (Double-strand break repair protein mre-11)
- polq-1 (DNA polymerase theta)
- zyg-9 (Zygote defective protein 9)
- xpf-1 (DNA repair endonuclease XPF)

Gene list: 3'-5' DNA helicase activity (GO:0043138)
